Organism: Homo sapiens
Source: HGNC gene groups

Members (8):
ADH1A, ADH1C, ADHFE1, ADH4, ADH6, ADH5, ADH7, ADH1B

Gene group: Alcohol dehydrogenases (ADH)
Alcohol dehydrogenases ( ADH ) ( EC 1.1.1.1 ) are a group of dehydrogenase enzymes that occur in many organisms and facilitate the interconversion between alcohols and aldehydes or ketones with the reduction of nicotinamide adenine dinucleotide (NAD + to NADH). In humans and many other animals, they serve to break down alcohols that otherwise are toxic, and they also participate in generation of useful aldehyde, ketone, or alcohol groups during biosynthesis of various metabolites. In yeast, plants, and many bacteria, some alcohol dehydrogenases catalyze the opposite reaction as part of fermentation to ensure a constant supply of NAD +.
Identifier: HGNC group 397
